MP_INCREASED_CIRCULATING_GONADOTROPIN_LEVEL
Mus musculus, MSigDB 2026.2.Mm, Mammalian Phenotype Ontology

greater than the normal blood concentration of the peptide hormones that stimulate gonadal functions such as gametogenesis and sex steroid hormone production in the ovary and the testis

Exact source: MP:0003362

Members (64):
Xpa, Six5, Fancf, Lhx9, Nos2, Pgr, Utp14b, Foxo3, Ptgs2, Inha, Chst8, Zglp1, Afp, Gabbr1, Trim37, Prlr, Bnc1, Esr2, Lhcgr, Gdf9, Agpat1, Vdr, Mir505, Olfm1, Adra1b,
Ghr, Cyp19a1, Tgfbr3l, Cpeb3, Usp26, Kit, Fshr, Plk4, Inhbb, Fshb, Lama2, Csnk1g2, Adrm1, Gpr3, Drd2, Bcl2l2, Pik3cb, Prl3c1, Dhh, Cdkn2d, Nos1, Fancl, Tsc22d3, Taf4b, Ptdss2,
Bmyc, Psen1, Mkrn3, Hsd17b3, Npc1, Esr1, Faap100, Pcyt1b, Tmco1, Ar, Gnrh1, Mrc1, Npffr1, Inhba
